Organism: Homo sapiens
Source: miEAA, NPInter mature

microRNAs (5):
hsa-miR-129-5p, hsa-miR-1249-3p, hsa-miR-532-3p, hsa-miR-27b-3p, hsa-miR-129-2-3p

microRNA set: CCDC24
